Organism: Homo sapiens
Source: MSigDB 2026.2.Hs, Human Phenotype Ontology

Members (13):
AARS1, CARS1, DBR1, DKC1, EFNB1, ERCC2, ERCC3, GTF2E2, GTF2H5, MPLKIP, PORCN, RNF113A, TARS1

Set: HP_SPLIT_NAIL
Split nail. A nail plate that has a longitudinal separation and the two sections of the nail share the same lateral radius of curvature. [PMID:19125433]
Exact source: HP:0001809
